Gene list: 420 genes down-regulated by SARS-CoV-2 in ferret nasal wash from GSE147507
Species: Homo sapiens
Database: Enrichr library COVID-19 Related Gene Sets 2021
Study: GSE147507
Set type: gene sets from coronavirus studies: infection signatures, host interactors and screen hits
Resource: https://maayanlab.cloud/covid19/

Genes (411):
HERPUD2, CYP4B1, SPRYD7, DAPK2, FBXL3, CDC42EP3, SERINC2, NFE2, EPAS1, HMGB2, TAF7, MFAP3L, TIPE2, ARHGEF28, TJP1, SLC28A3, MALL, AGPAT2, PDCL, RAB5A, ST3GAL6, TMPRSS11E, PENK, KRT23, FHL3,
ARHGAP15, PADI1, SELL, CXCL8, UCK2, XDH, PROK2, PPBP, KCNK5, WDR5B, GABARAPL2, MAP7, SRI, DUOX2, KLF7, EHF, MYO6, GMIP, MMP1, ESRP1, ATP8B1, RIPOR2, TSG101, CD300LB, SNUPN,
FOXO4, ARAP3, SEC14L4, EMB, MOGAT1, SLC12A2, PGM2, SLC2A1, PIGX, BAZ2B, EVI2B, BTC, HPGD, PLEKHS1, EFCAB14, WBP2, BTG1, CD48, CD300E, MUC4, SLC35A5, SGK1, NFKBID, RHOD, LIPH,
GAN, CD101, ARFIP1, DEDD2, GBE1, PIGV, TMEM71, EHD3, TFF3, PRKAA1, CYP2F1, SLCO4C1, IRAK3, CCNDBP1, CDA, CLEC5A, BTBD10, CAST, DUSP14, ALDH1A3, SDCBP2, PAIP2, BIN2, MCMBP, LTF,
MS4A7, HNRNPH2, UBXN2B, USP2, ADGRF1, IMPDH1, PPP2R2A, MGAM, CCNJL, CST6, CAT, PBX2, RGS14, IFNGR1, CAPN14, AQP5, HECA, RASSF2, GJA4, TMPRSS11D, SEL1L3, ABHD2, FAM117B, YPEL5, SLC29A1,
CXCL14, MUC1, AREG, HSD17B2, CD37, PRNP, CHUK, BTG2, NR3C1, LMBR1L, ARHGAP24, JUP, RNF146, B3GALT2, SERPINE2, ST3GAL2, CYSRT1, SF3B1, RNF13, ATP1B3, SLPI, CRISPLD2, PLCB2, RMND5A, IL18RAP,
ZYX, ANXA11, PITHD1, IVNS1ABP, MTMR14, MSL1, RELL1, ENTPD1, CASP7, NRIP1, TNFSF14, PCDH1, AGAP2, KIAA0513, GPCPD1, IRF6, LBR, PDK3, TOM1L1, BPGM, DHX40, METTL9, KCNK1, CRISP3, JAML,
LMO7, TLR8, TOB1, PHACTR4, PGLYRP1, IL1R2, NR1D2, MPZL2, PLS3, HCLS1, RCBTB2, TAX1BP3, KLHL24, NDFIP1, CREBL2, RINL, ST6GALNAC2, ARG2, RASGRP4, PERP, KLHL2, AHCTF1, CPNE2, RGS18, TMPRSS4,
TUT7, GGH, CPNE3, ITM2B, SH2D3C, CAP1, SPRTN, MYADM, IL18R1, TMEM40, SULT1B1, SLC71A1, ST6GALNAC1, EXPH5, RGS2, PPM1D, TPMT, TRIM24, DGAT2, SERPINB10, CCNG2, WFDC2, MYH14, BMX, CSGALNACT2,
AMPD3, IDH1, DCAF12, ALDH1A1, RARG, SLC26A6, RBPMS, MACC1, PTGS1, GRHL3, GSKIP, MPZL3, F5, NECTIN4, RGS3, ATP12A, TIAM2, HSPB8, BPNT1, VMO1, POT1, PRKAG2, DPYD, ABHD5, CLK4,
SARAF, ADRB2, HTATIP2, SCEL, ARHGDIB, PARP8, RAB27A, PADI4, CYP2B6, FCHSD1, RAB38, ANXA1, WLS, CYB5R4, GABARAPL1, DPH5, MYO5C, ATP6V0A1, DCAF11, EGR1, CPD, CDH1, FAM3D, ECM1, PROSER2,
KAT5, TMEM164, BPIFA1, RAB11FIP1, GPRC5A, KRT80, THBS1, TMC5, RP2, MYO1F, SPINT1, SHLD2, CALM2, ABCC10, HHEX, RCSD1, ADD3, ANKRA2, QPCT, KLF5, B4GALT4, SCN1B, TYROBP, S100A12, S100A2,
STK10, KRT4, S100A16, TUFT1, TMEM59, MEFV, PELI2, STK38, MYL12B, HDHD2, CNFN, CASS4, AFTPH, CSTA, AGPAT1, STRADA, CHAC1, MET, WDTC1, TXNIP, ANXA9, RNF144A, YPEL3, PTGS2, PLAUR,
CCPG1, TMEM154, PTAFR, BIN3, SPOCK2, FOS, TMPRSS13, FBXO32, SLC5A8, NTPCR, OMA1, RNASE6, DUSP1, PLCL2, MAP3K3, RUBCNL, MXI1, SLC25A33, CXCR4, SH2D1B, CYP4F8, TSPAN31, MAPK1, MYZAP, ABHD17B,
EPB41L1, LRRK2, ATOSA, MEF2C, USP32, ELF3, HECW2, TREM1, NCCRP1, HADH, HVCN1, DAZAP2, CD9, ASPH, MAPK3, CRNN, GADD45A, RESF1, ENDOU, HBP1, FAM110A, PCMTD1, R3HDM4, F3, LSM10,
TCP11L2, DOK3, SLC52A3, SOAT2, RAB3D, CGNL1, SAMSN1, PAK1, DOCK5, SPINK5, RIPK2, ADAM19, RFK, UBE2B, ACSL3, OSM, STEAP4, CREM, RAC2, PPL, IL1A, PHACTR2, STK38L, SPINK7, TMPRSS2,
GRK6, MAL2, CTSV, MMP8, TSPAN1, GDE1, SLCO3A1, NFKBIZ, SERPINB2, SELP, ADGRE3
